# Lepirudin

Organism: Homo sapiens
Source: DSigDB
Evidence: text mining of abstracts

Genes named with it (5):
- OPTN (optineurin): PMID 21964028, 22990699, 23402023, 23669326, 23103159
- F9 (coagulation factor IX): PMID 20216982, 22261947, 20834029, 20472634, 20181379, 22357371
- F3 (coagulation factor III, tissue factor): PMID 21902659, 20834029, 20181379, 22012070, 22990699, 22081129
- IL6 (interleukin 6): PMID 20869757, 21320787, 21320787, 22990699, 23402023, 23669326
- PF4V1 (platelet factor 4 variant 1): PMID 23991928, 24703295, 23715106, 21316987, 19825921, 22160026
